PD227811
Homo sapiens, Probes & Drugs

Targets (14):
- GAA (alpha glucosidase): biochemical pActivity 4.55
- HTT (huntingtin): biochemical pActivity 4.45
- HPGD (15-hydroxyprostaglandin dehydrogenase): biochemical pActivity 5.15
- CYP3A4 (cytochrome P450 family 3 subfamily A member 4): biochemical pActivity 4.7
- CYP2C19 (cytochrome P450 family 2 subfamily C member 19): biochemical pActivity 5.8
- LMNA (lamin A/C): biochemical pActivity 4.9
- CYP1A2 (cytochrome P450 family 1 subfamily A member 2): biochemical pActivity 5.4
- KDM4E (lysine demethylase 4E): biochemical pActivity 4.45
- TGR: biochemical pActivity 4.25
- CYP2C9 (cytochrome P450 family 2 subfamily C member 9): biochemical pActivity 5.3
- ALOX15 (arachidonate 15-lipoxygenase): biochemical pActivity 4.8
- RORC (RAR related orphan receptor C): biochemical pActivity 4.8
- CYP2D6 (cytochrome P450 family 2 subfamily D member 6 (gene/pseudogene)): biochemical pActivity 6.45
- ALOX12 (arachidonate 12-lipoxygenase, 12S type): biochemical pActivity 6.5
